# myositis ossificans

Organism: Homo sapiens
Source: Harmonizome dataset DISEASES Text-mining Gene-Disease Association Evidence Scores
Set type: disease
Association: gene-disease associations from automated text-mining of biomedical literature
Measurement: association by text-mining

A myositis that is accompanied by ossification of muscle tissue or bony deposits in the muscles. (Human Disease Ontology, DOID_668)

Genes (34):
- ACVR1C (activin A receptor type 1C)
- USP6 (ubiquitin specific peptidase 6)
- PPP3R1 (protein phosphatase 3 regulatory subunit B, alpha)
- ACVR1 (activin A receptor type 1)
- FOXC2 (forkhead box C2)
- BMP4 (bone morphogenetic protein 4)
- SUCLG2 (succinate-CoA ligase GDP-forming subunit beta)
- MDM2 (MDM2 proto-oncogene)
- MSX2 (msh homeobox 2)
- HSPA9 (heat shock protein family A (Hsp70) member 9)
- SP7 (Sp7 transcription factor)
- CDK4 (cyclin dependent kinase 4)
- PITX2 (paired like homeodomain 2)
- CKM (creatine kinase, M-type)
- ALPG (alkaline phosphatase, germ cell)
- ALPP (alkaline phosphatase, placental)
- ALPL (alkaline phosphatase, biomineralization associated)
- MGAM (maltase-glucoamylase)
- TIA1 (TIA1 cytotoxic granule associated RNA binding protein)
- SPARC (secreted protein acidic and cysteine rich)
- CD163 (CD163 molecule)
- BGLAP (bone gamma-carboxyglutamate protein)
- LGALS1 (galectin 1)
- ENO2 (enolase 2)
- PTGS1 (prostaglandin-endoperoxide synthase 1)
- SMUG1 (single-strand-selective monofunctional uracil-DNA glycosylase 1)
- PTPRC (protein tyrosine phosphatase receptor type C)
- RUNX2 (RUNX family transcription factor 2)
- F8 (coagulation factor VIII)
- GZMB (granzyme B)
- FMR1 (fragile X messenger ribonucleoprotein 1)
- MUC5B (mucin 5B, oligomeric mucus/gel-forming)
- FGF1 (fibroblast growth factor 1)
- PTHLH (parathyroid hormone like hormone)
